Set: H3K4me1_Brain Hippocampus Middle (part 2 of 2)
Species: Homo sapiens
Database: Harmonizome dataset Roadmap Epigenomics Histone Modification Site Profiles
Set type: histone modification site profile
Association: gene-histone modification site profile associations by modification of histone near gene in cell or tissue
Measurement: histone DNA-binding by ChIP-seq

Genes, continued:
GOPC, SAMD9, NRGN, NFATC4, DOCK2, BRD3OS, VPS26A, FAM162B, TNFSF15, LMX1A, NUP107, F5, EIF3G, ATP6V1D, PDCD1LG2, ZNF354C, FLT1, MARCHF9, RUBCNL, NR2F6, TNIP2, FAM53A, ADGRD2, MPV17, DGKI,
FAM124B, RAB1B, COPS2, CAD, MRE11, IL27RA, MBLAC2, PPOX, METAP1D, BRD7P3, C2CD4C, ELF1, RSPO1, EGFLAM, TOP6BL, TMEM250, AACS, ARL16, IDUA, FAM168B, LEF1, DNAJC27, FGF14, CHST14, SLC9B1,
L3MBTL1, CCNB1, ZSCAN25, ZMPSTE24, SNED1, CNTNAP5, FMN1, POLD3, DNAJC16, ZBTB7C, MASP1, GPHN, MMGT1, BOK-AS1, DHX29, MRPL38, KPTN, LOC100505716, GNB4, KCNK12, SLC2A4, AIRIM, MCM4, SPG7, TYK2,
HPCA, PATJ, SLA, PPM1J, KDM8, CXCL1, FHIP1A, SNORA70, KDR, PHETA2, RSPH3, ARSA, RSPH14, MYO3B, TBK1, C1QTNF4, RBMS3, TOGARAM2, VPS4B, MYOZ2, MIR1243, ALKBH6, MIR4798, GTPBP4, FAM24B,
TRPC4, ZCCHC18, NSMCE1, LETMD1, TTC4, CCDC191, PARP3, BCKDK, CHCHD7, CAB39L, STRN, SLC26A6, GPR101, PACRGL, HDAC9, LOC730102, ZRANB2, TNFSF9, LTA4H, ZNF138, RERG, FSTL4, ART5, SRBD1, KDELR3,
PCDH17, ZDHHC11, SLC39A11, SPRY4, CFAP53, EMILIN1, SLC6A20, SP5, ZNHIT1, HEBP2, LOC643923, DAPK3, ICAM5, MIR31HG, GAS2, AZGP1, LOC643733, ST20-AS1, POLR3G, ZNF845, ADCK5, COL5A2, C5orf22, CA11, CFAP52,
LINC02393, HMCN1, ESRRG, SCLY, ZNF436, FBXO5, WDR86, PDAP1, RTKN2, MGAT4A, ZNF473CR, MDGA2, LOC285626, SPC25, IPO4, PRIM2, INTU, SCGB3A1, XPC, SPATA32, KANK1, CEP152, PEPD, STARD5, SMC5,
CDT1, KCNN1, BPI, MGC15885, LIX1L, LENG1, INAVA, FTO, GNAL, CDAN1, IRF7, TMEM140, PICALM, ABCC13, ARMC3, FRAS1, VWA2, FBXO8, BLTP2, XRN2, ARL6IP1, SLC25A6, TBCK, PIK3CD, RIPK4,
CAMK2N2, RASGRP1, NPY5R, CCDC106, TMEM154, FIG4, SPMIP8, LY75-CD302, PLA2G4F, SPEF2, ZNF518B, CORO2A, LINC00323, LOC286367, SLC2A10, RAET1L, PSMD13, SLC4A1AP, SPOUT1, LOC100270804, CCT6B, CXCL3, GSTM2, TMEM97, PCSK9,
BAHD1, DOC2A, LOC100130705, BICD1, UBE4A, SHANK3, GPR63, DNA2, SNORD1B, GALR1, MEOX2, SNORD28, CC2D1A, CMTM7, CACNB1, B4GALT6, OCIAD1, TPR, LRP10, FERRY3, SNX2, SHQ1, PPP1R3C, KCNA1, SPTSSB,
SLC47A1, TMEM53, CHP2, MIR4703, NDUFB7, CCDC15, HBM, HACE1, PHYKPL, ANKRD42, HNRNPA1, SPRING1, PET100, POSTN, ITGB3BP, TBC1D32, NIBAN1, ZNF295-AS1, GPR12, INTS5, FBXO39, DPYSL5, MARCHF4, ZDHHC12, GMNC,
ABRAXAS1, SLFN12, NXT1, C12orf60, SLC25A18, IL21R, CHRNA7, SUV39H2, ADK, CFAP20DC, TMCO6, SLC16A10, ZNF571, THNSL1, AIDA, TRAPPC2, FBXL9P, VWA1, RBM43, ADAM11, TADA3, IFT122, TBX20, MIR107, VWA5A,
MIR759, WT1-AS, SH3TC2, AP3M1, MIR3154, YWHAZ, ABHD5, CENPS, RGS2, ME1, COX5B, ATP6V1E2, GASK1B, MT1A, TNFRSF10A, IER3, TYW5, NUP85, MBD5, BBOF1, SLC25A12, UQCRH, PAK6-AS1, ZNF440, NDUFAF8,
DPH6, BCS1L, NPTX1, TMEM237, STK32B, KCNK13, SCAF4, ST20-MTHFS, RPS23, RTTN, SSPOP, ANK3, MIR551A, LMF2, TDRD10, MANBAL, DNAL4, ZKSCAN4, RTN4RL2, TMA16, CNIH3, EXOSC6, NUDT22, OXLD1, PNPLA3,
NIFK, CTC1, PRICKLE1, ZNF17, ZSCAN23, SPAG5-AS1, THADA, MTCP1, TOP1MT, KLHDC4, DAPL1, DNAI7, PMEPA1, FGR, RPL32P3, EPB41L4A, MYBPHL, AP4E1, PAK2, ABT1, PIDD1, OSGIN1, TPD52L2, SPO11, OTULINL,
MIR199B, DNAJC14, FIGLA, SEZ6, DOCK7, FGF12, KDF1, ZNF784, NEU1, ACE, MANEAL, NPB, LOC100507053, SNORA17B, PMEL, CALD1, TMEM244, GSTM4, MEIS3, GSPT1, ZKSCAN1, BTBD17, CHFR, AUNIP, VGLL3,
CFLAR-AS1, SNORD94, PIGF, SLC22A4, VPS18, H2AC16, PGM2, CDH3, GGCX, DBX1, DLG4, ATAD2, RPS6KA2, CPNE8, GFRA3, PLCD3, ALG1, ADAM23, LINC00235, CNN3, FBLL1, GPR161, SPTB, PROCR, LINC02880,
KCNJ12, TOR3A, MALT1, ZNF418, SLC46A2, C5orf34, TFAP2C, CSNK1G1, CIMAP3, JPH1, SNAI2, TEAD4, FNDC11, SLC16A1, OSGEPL1, EMG1, IGSF9, CASP7, DEDD2, MX2, CDKL4, KY, NHLRC4, CCDC124, MIR4260,
TBR1, KIAA1549L, BTBD7, MAGOHB, ANKRD36BP2, CNTLN, EIF3F, CTDSPL, ITGA8, THOC5, MIR615, DLGAP5, NXPH3, ALDH3A1, COX6B2, B4GALNT3, ACSF2, MDH2, PPP1R1C, CCDC137, ZNF35, EFCAB10, NAT10, NKX6-1, ZNF90,
LIMK1, S100A3, MAPK11, LOC339807, TMX2, FAM3C, UBLCP1, NMU, MIR4289, FLJ30679, POU4F3, IGFBP3, KLF4, PECAM1, CDKL2, CKMT2, SIRT7, CNTF, PGGHG, DRC5, PCDH15, CRABP2, TBC1D7, DNAH11, PIGH,
NMRAL1, ALDH5A1, KNCN, SPATA33, CCDC157, THSD7A, DNAH6, KLHL1, NEK10, BRCA2, TMEM147, CRIP3, KCNAB3, SDF2L1, TAMM41, MED23, SMIM43, BANF2, AHSA1, CAV2, WNT4, RETREG2, SPCS1, HSD52, HAUS5,
BTN3A1, UQCRB, SYT2, DOC2B, UBE2QL1, ECE2, CYB5R1, VGLL2, IGFBP6, NR1H3, CEP250, ARMC12, MIR106B, NKX3-1, SLC26A7, ANXA2P1, RETSAT, MAP2K7, HELT, LSMEM1, CCDC83, KCNG3, FOXD1, CTSF, KPNA2,
LINC00488, SLC12A8, DNAI3, STPG2, HS3ST3B1, CPT1C, ADRA1A, IARS1, WT1, APOL6, CADM2, ITGA11, DDX50, PABPC1L, CYP11A1, PLAAT1, CDC6, SLC2A5, INPP4B, DYNLRB2, ZNF500, MCPH1, ATP8B2, TNFRSF19, ZPR1,
KCNH8, ALKBH1, DOC2GP, LRRC55, HPN, NCOR1, NECAB1, ALKAL1, ZNF613, CIBAR1, SNORD68, GPIHBP1, NFIB, TGFBR2, LSR, TGDS, AGPAT5, ZFP82, KLHL27, FIBIN, ACP5, PFKFB4, MCM10, JPH2, FBLIM1,
IL11RA, UBE2D4, PHC1, GPR25, SAMD1, PLCH1, POM121L2, NFKBID, RAD17, SEC24A, PGAM1, CBR3, SQOR, METTL2A, DDX51, NOXA1, MXD3, PRRG4, TIGD7, ACOX1, ZNF391, PPME1, BLOC1S1, FAM184B, LIPE,
IRX2-DT, KLHDC9, DOP1B, CD46, KIF21B, CBFA2T2, HGF, STK33, MIR4720, SEC23A, ZBTB49, LOC554206, PTGER2, FBXO31, PTPN3, CHRNA5, METTL6, POU2AF3, MIR4322, SETDB2, ASGR2, SAXO6, GNAT2, PPP2R5E, HSBP1L1,
GPR135, ADRA2B, RLBP1, MDFI, EPHB3, ERCC6L2, BBX, KDSR, PSMC3IP, MMP25, RAX, CFAP46, MLXIPL, RHCG, GJD2, RFK, CISD2, BUB1B, SMC1B, RIT1, GSTP1, ANKRD27, CMTM5, DROSHA, DDX55,
TEKT3, AK7, SLX4, PRLHR, PPP1R26, PSMD5, PRDM13, POLR3D, ZNF485, ELMOD1, KCTD19, ADAMTS20, LRRC28, HYI, TTL, MAK16, ZNF546, DIS3L, PDK1, FRA10AC1, CLDN3, MVK, WDR35, TBX1, NT5M,
MAP3K6, ASPHD1, SLC25A27, UBE2L6, LOC100190940, GLRA3, CFAP91, RBM19, PM20D2, HCG11, BCAT1, SMYD5, ITGA3, TMEM25, DDIT4L, PRRT2, SYDE2, C5orf52, OSBPL7, APOD, MIR4791, H2AC13, ANKRD6, SNX29, ZNF8,
ZNF597, EIF2AK2, IMP4, POP1, TM4SF1, CHAC2, PRAF2, LRRK2, HAAO, REM1, HOXA7, MESP2, NEK2, PRRT1, PSPN, GCSH, SLU7, MIR1-1HG, BMPER, ATP2B2, CMSS1, GTF2F2, CHI3L1, CCDC61, SHF,
POU3F1, HDAC10, ARPC1B, MRPS18C, PRR5L, AARS2, MPND, EPHB6, TEC, LRRC46, SLEAR, POLR1G, TJP2, LYAR, ADHFE1, C4orf46, PLXDC1, ATOH7, RFC5, C7orf25, TK2, CDKAL1, ANKRD26, ISY1, ENO2,
PLIN2, DYNLT4, CEMIP, ZNF446, AMIGO2, YJU2, CCDC180, LOC100287015, ATRAID, HGS, RPL36A-HNRNPH2, PNMA2, HNRNPUL2, CCDC25, ANXA7, MIR34C, CRELD2, MIR3136, YPEL1, MIR205, FUCA2, LRFN4, C22orf23, MGMT, RNF167,
C15orf62, ZMYND19, ZNF512, PARP14, BORA, PNMA8A, INO80, MRPS24, LINC00310, TIPIN, ACADVL, FDXR, SP8, MIR1249, ELN, MTHFD2, MYBL2, C1orf94, MCOLN2, NICN1, BTN3A3, GDAP1, HOXB7, FAM161A, ZSCAN2,
LIMS2, KCND3, CCSER1, RABGEF1, GTF2H3, EPG5, APOBEC3B, PCDHGC5, ZNF765, CHTF18, HTATIP2, NCAPG2, NOL8, LINS1, DENND10P1, COMMD4, FOXE1, POLR1H, INMT-MINDY4, OLA1, LINC00173, VEGFC, MLF1, LOC100499489, RAMAC,
PGRMC2, NDUFAF7, ZC2HC1A, MITD1, FJX1, DMAP1, MIR93, PLAT, CYP2R1, RGS7BP, VAX2, SUMF1, EML6, AFG3L1P, SELENOI, ZNF442, PARD6A, CSK, MGAT5, HLA-L, CACNA2D2, UEVLD, C1orf174, F2R, CCDC150,
HSF1, CUTC, SFRP4, ENTPD3, GRIN3A, MERTK, VMA22, LOC344967, MLPH, LOC400548, DLG2, SPAG7, FBXL20, OFD1, SNRPD1, KCNN2, LOC645434, DNAAF11, SOD3, ZNF594, MME, ASH2L, MIR1537, PITX1, CHST6,
FBXL6, POU2F2, PUS1, RAB3A, MAP7D2, LIN7A, ABCA1, CFAP90, NFE2, ST3GAL3, ZNF839, LOC100506469, APAF1, DSP, LOXL3, BRIP1, TRMT10B, WNT6, PLA2R1, TDRKH, IK, GTSE1, PCED1A, IFT80, PRKG1,
STX1A, NIPAL2, DCLRE1C, LHX1, PTGS2, EEF1E1, CEP112, HLX, SEC24C, MIR4323, FFAR4, TACR3, ZBTB47, KCNA5, NFS1, ADIG, COQ5, H2AZ2, LGALSL, FMO4, LRGUK, LOC285847, PSMG3, DGKK, ANKRD29,
SNORD65, PDGFRL, COMMD1, DLL3, B9D2, NUDT17, DENND2C, RNF123, SPACDR, FSTL3, FGF18, TRIM44, LYRM4, CD274, CHD8, RNF44, NARS2, ZBTB8B, RAB4B-EGLN2, GIN1, PHLDA2, C10orf95, LCLAT1, FSBP, CWH43,
MAGOH, CYP17A1, NEDD1, SLC16A8, MIR3655, LOC100507462, CDK19, PLIN5, LOC647323, ZBTB6, THBS1, MRPL48, TIRAP, BPGM, CILP, SOX4, LRRN2, GEN1, ANKUB1, MIR1284, SLC26A4, ALDH1B1, LOC100507577, KIF26B, RPL13AP17,
ZBTB20-AS1, KCNB2, ADPRH, PENK, LINC00612, BBS7, JPH4, SVBP, ENPP5, CTRB1, SCUBE3, CMKLR1, VWCE, KIF2C, PTRHD1, MORC2, GFRA2, LIN28A, XRCC3, FCRLA, PRKAB2, TTC23L, PAFAH1B3, GABRB3, SPTBN4,
PARP9, CCDC43, SLC30A9, ZNF232, RASEF, ATG16L2, ST6GALNAC4, CTSO, EXOC1, SGO1, ZNF202, QARS, CLSTN3, VPS53, TSPAN9, GJA1, NSFL1C, ATAD3B, TREH, TEFM, SMIM20, CAPRIN2, GTF2IRD1, EPOP, CAMK2A,
UROS, ZNF300, PARP6, EPSTI1, LOC100129931, OR1N2, C10orf67, NKX2-2, LUZP6, REL, FRG1, PTCHD4, ZNF165, ESPL1, LAMA3, COL11A1, FAM13A, PXMP4, LOC100130950, GLB1L3, PPP2R2C, SOX11, RAB40C, FAM117B, TAF10,
ENHO, NEURL3, EPHX2, SDE2, HBQ1, PCARE, ZBTB20, GIMAP2, PMS1, EGR3, LIG1, ATP8B1, BCL7B, PAXIP1, MRPS14, TFCP2L1, CCNA1, LGALS17A, TMEM52, EXOSC5, SMC2, SLFN13, NEFH, CHMP1A, FZD2,
MRPL55, BMP3, IL11, WFDC1, HSPA14, UTP23, TAF1A, MVD, ERICH5, TRNAU1AP, OIP5, ERC1, TMEM109, SHISA5, LOC100271832, BOLA1, ZNF491, MAL2, PPFIA2, PTPN5, ZFP28, ACOX2, BCRP2, KLRG2, SNORD46,
ZNF225, MRNIP, KIF23, ADAMTS3, GTPBP10, FRMPD1, CBY1, YARS2, UBAP1, LRRC36, PNPT1, FRZB, LTBP1, RPL28, COL4A4, LOC401463, ROPN1L, UROD, TBC1D8, PRR14, AFG1L, KCNJ8, SH3GL2, ELK4, TNFSF4,
PLEKHO2, DNM1, VANGL1, CDO1, FHL2, NT5C1A, SLC7A2, IFI30, RRP7BP, MIR3654, ADRB1, GBA1LP, LPAR6, C11orf71, DOCK4, EML5, MIR3978, LOC100131655, RBP4, ABCG1, AGTRAP, LOC100652768, SHC2, GPR162, GPR157,
ODAD4, HOXB9, DDX60, C1RL, HSPG2, WDR19, CHUK, TCERG1L, LOC81691, SMIM26, KCNMB2, PCDHGC4, ZNF266, CACNA1A, ZFP30, MIR600, MIR4639, PCNX2, TACR1, AGBL4, PIGW, ARGFXP2, TTBK1, DGCR5, ANGPTL2,
PSD, PLPPR4, TRIM67, RMND5B, SPOCK2, TBC1D19, EIF1AD, SYNPO2, ZMYM1, MRPL16, HRH3, PAF1, MIR589, FGFBP2, GALC, SLC26A5, ZNF768, PEX14, AASDH, MIR4787, RFWD3, TUBE1, TRIAP1, CFAP100, H2AC17,
TUBB3, POU4F2, DPY19L4, CYP2S1, BRF2, ZNF215, INPP5F, ACOT2, TTC12, SLC25A17, KCNQ5, KCNV1, NOAZFP, MIR3939, CPS1, SFXN2, CMC4, ZNF33A, CCDC24, MIR657, TPRKB, MIRLET7A1, PRUNE2, LRRC34, IFTAP,
KCTD12, NEK5, RIMS3, ESRP1, ING3, TMEM62, CARMIL3, BLOC1S1-RDH5, TMX2-CTNND1, PARD3B, SNX15, AQP3, CRMA, DDX19B, ZNF875, PDE1C, RXFP3, EXD3, NNAT, DDO, SFTPC, SLC35F1, USP6NL, CRTAC1, FOXRED1,
LIMA1, ORAI2, BICRAL, CD8A, NOD2, PRKDC, RBM34, ZNF655, EXO1, ACOT7, ARHGAP29, MIR3925, ENPP1, GANAB, YME1L1, GOLGA5, APBA2, FHIP2B, FREM3, CRHBP, LOC100272217, FLT3, PCNA-AS1, TMEM176A, MAU2,
RABEP2, HOXC10, DBNDD1, EOLA1, INPP5J, ARV1, LOC100506178, TTLL3, DKK2, CCNA2, ARSJ, FCHO2, KCNE3, QPCT, NABP2, ACAD9, TGIF2-RAB5IF, TNFAIP1, LOC100132146, CA7, LRRC3B, ITGA7, ZNF480, PAXBP1-AS1, GREM1,
LINC00652, SPEG, CCDC121, FANCI, AFG2B, SYNE3, THYN1, DENR, DLAT, NEMP1, EIF2B5, KCTD11, DAND5, ACTR10, LY75, PLCE1, MMP9, CHD3, CALB2, MICAL2, PMAIP1, LOC644961, C8orf44, GIPC2, GALR2,
POU6F1, ARL3, TGM3, NUP205, CSNK1E, RRP9, FTCDNL1, GINS4, LAMA2, RBM15B, HID1, ANKRD49, RGS11, ZNF277, SPRY3, CLDN14, ZNF544, LOC100128531, PEX26, FREM2, GYPC, RBM20, RNF214, COX4I1, ZNF580,
SENP1, CARMIL1, DPY30, SNORA81, IL17B, USE1, SLC15A2, SEMA4F, SNORA37, MYOCD, RAMP3, SCIN, MPV17L2, RET, NPAS2, SLC49A3, SPZ1, LGI2, KIAA1614, PAN2, ITCH, ANKRA2, TMPO, FLYWCH2, DOK4,
KRTAP10-10, CFAP210, TTC3, ACYP2, PLAG1, CARD10, ALG10, CNPY3, SNORA13, WDR24, PIGZ, LGALS8-AS1, CLYBL, MTX3, GNA14, AK3, DENND10, SHC3, PIGP, ERMARD, VENTX, KCNAB2, TOMM40, BOLA3-DT, LRP2,
FBXL15, ZNF396, MKI67, MACROH2A2, VPS4A, CCDC39, BCKDHA, NKAPD1, MRPL34, SUSD1, RSPH4A, SUCLG2, GBP2, H2AC7, CLN3, CATSPERZ, CILP2, MAN1B1, MAP3K9, MARCHF5, DGKE, SLC8A3, HHEX, RAB27B, EBF2,
SULF1, RTL8B, BMI1, MIR4633, SYBU, ZNF71, NAGA, MMAA, NKX2-1, TMEM215, RPL13, FGF19, ELF5, SNORA21, MCM2, MIR128-2, LY6E-DT, BRCA1, CKAP2L, RPA1, MIR23AHG, GGT1, GORASP2, ASB16-AS1, CMPK2,
TNFRSF11A, SLC35D4, BPHL, POLH, GNPDA1, TMEM158, CENPU, MCEE, LOC100379224, P2RX6, NRSN1, ZNF487, PEMT, DUSP2, GNG3, UPK3A, NEURL4, SLC6A9, STOX1, SNORD48, NWD1, IRX6, MIR26A1, TMEM40, ANKRD53,
THBS3, DCAKD, ZNF470, HDAC1, DNAL1, ABCA6, AVIL, ZNF749, RPL26L1, CDC20, ZNF414, ZNF697, ZNF701, PEX11G, RPS6KB1, ZNF438, XPO5, SGMS2, ULK4, CASC15, INTS10, ACTL6A, OAS2, RIDA, PRSS12,
MIR320A, WNT10B, BOP1, WDR18, PBK, SIN3B, CRPPA, CKS2, ZC3H12D, RARS1, MIR3199-1, ZNF853, SDCBP2, ZNF614, H2BC14, RFESD, PRXL2A, TIGD3, DESI1, NAPRT, ZNF497, IMMP1L, SLC7A8, MIR4677, N4BP2,
PTCD3, C6orf120, POLK, ANKRD36BP1, ADAM22, GMEB2, DHX57, SMPDL3A, C16orf46, NUDT4B, SHISA3, JOSD2, ANKDD1A, DHRS1, UNQ6494, MRPL32, TOGARAM1, ITPR1, SACK1B, BMAL2, ISCU, PTGER3, OGG1, ZBTB37, PRTG,
SUOX, MIR148A, KIAA0513, GDAP1L1, FAM76A, LOC399815, GBX1, TECPR1, SNCAIP, SLC36A4, SH3BGRL2, KCNA3, PRELID1, TMEM61, LSM10, TRABD2A, SCN9A, RBFA, F2RL1, PGM3, COL25A1, ADAT3, PTGDR, COPB1, SAMD9L,
MIR3605, ERCC8, MIR2355, NAGLU, CXorf58, TMEM171, GON7, SNORD83B, BLOC1S5-TXNDC5, BEAN1, MED6, FAM111B, RTEL1, RBBP9, TOMM5, ZNF584, SNAPC4, LOC730101, FKBP11, MICU3, ZMYM3, DLGAP1, CERS5, MIR24-2, ATP8B3,
ENTPD7, ZFP41, MIR128-1, NRBP2, WASH2P, ZNF727, PALB2, PACS1, ARFGEF2, HGSNAT, IMPA2, SIX2, TMEM59L, NUDT5, HMOX1, DNAAF19, IGSF1, MAGEL2, EDNRA, RPUSD1, FAM135B, FAM43A, STEAP4, CIDEA, TROAP,
HAX1, SERPINA5, DNTTIP1, EID3, TLL1, URGCP, HK3, GREB1L, ITGA4, BET1, STAC, PRKAA2, KRABD4, UPF2, TCF7, SCGB1C1, HSPE1, ZNF700, MINAR1, ZNF624, ZHX3, FGF5, RASL11A, NOLC1, CYBRD1,
LLPH, PLK1, MATK, LPAR2, PCSK7, APOA1, UMODL1, NUSAP1, H1-3, VWA3A, HS3ST5, INIP, SNORA52, CFAP263, ADIPOR1, DARS1, VAX1, FOXI2, HTR2A, TMEM255B, EIF2B1, POLR1A, C1QTNF3, PALMD, FCSK,
AK8, SRRM1, C2CD4D, PRRT4, TEPSIN, PFKM, SMIM19, SYNPO, SMIM45, MARVELD3, RANBP10, DYDC1, TTPAL, ZNF639, CFAP251, SORCS1, RANBP3L, FERD3L, ZNF132, RCOR2, XAB2, NELFB, RAVER1, RTEL1-TNFRSF6B, SLC1A2,
EVA1C, H2AC12, MELTF, DCLRE1B, EVC2, CD1D, FNTB, NKX2-3, ARL11, CWC27, SEMA3C, MIR26B, NUP35, SLAMF8, SERHL2, LINC00339, RFC4, ELMOD3, C2orf76, NOP53, HS3ST3A1, ZNF836, INTS15, AK9, AFAP1,
PLPP5, MIR1248, CPAP, KRTAP10-6, CELSR3, LOC284080, DHX40, GADD45G, SLC27A4, SNHG28, MTRF1, NIT2, GAPVD1, NOTO, GLB1L2, PTGFR, TP53, ANKRD18DP, CEP131, C17orf75, PASK, LYSMD3, PARD6G, VWA3B, NELFA,
FANCD2, SNU13, NBR2, DCT, NOM1, NOL4, FAM149B1, XXYLT1, FAM110B, AKAIN1, PELO, GLIPR1L1, BBS12, CSF1R, ZNF774, SCNN1G, ZNF471, PXDN, AURKB, OPCML, BUB1, DONSON, TMC7, METTL14, ENTPD5,
CAT, MIR575, RFT1, UBTD2, OPA1, KCNC3, RAD51AP2, ATP13A2, WFDC2, VPS11, CAVIN4, SUGP1, COL15A1, PLEKHA8, QRFP, EPHB2, RAB9B, ZNF502, PRPF31, CIAO3, MIR150, ANKS1B, SETDB1, ZNF620, OGFOD3,
PAWR, PPP1R13L, MIR4749, MXD1, RAI14, TLR3, FBN2, MRPS11, ZNF81, GPAM, NOP14, USP36, PLD1, KCND1, LIMK2, AARSD1, ERI2, NR4A1, CLXN, TELO2, HOXD8, EMSY, MFSD1, NRK, PICK1,
BAIAP2L1, PDE7B, SPATA24, ADAM19, H2AC11, SELL, CDC25A, PTH2R, ERLIN1, ZNF230, AP1S2, AKAP9, ZNHIT2, CNMD, FSTL5, GPR156, CYP39A1, SERBP1, RPUSD3, NPM2, XPO4, CEP295, L2HGDH, WDR27, CFAP276,
CERKL, GALNTL6, MYCBP, LGALS1, ARHGAP45, CCT6A3P, PCCA, ZIK1, IL33, MRPL58, PRKAG3, EYA3, TAF9, UCP1, LINC00486, HES2, BCAM, LOC100507564, TRIM7, NDUFAF1, ARMC6, MBOAT1, PAX1, PTCD2, RNU6ATAC,
LIN9, WSCD2, NDUFA6, NOSIP, EEIG2, ZNF2, SPSB3, WNT5A, ADAMTS15, GALNT18, WDR3, HAP1, ROMO1, CEP83, ALG12, WIF1, DGAT2, TRHDE, EIF3K, BTN3A2, ADGB, TYW3, CFAP65, KCNC1, CIMIP5,
GALK2, FBF1, HMGA2, PCGF2, PHOSPHO2, ZFPL1, TIPRL, WBP11, FAHD2A, DGCR6L, ACTR5, CEMP1, PARVG, SCN8A, PITPNM1, RACGAP1, GABRG1, USF1, SEC11A, AHCY, WDR93, DRD1, CA4, R3HDM2, ZNF788P,
RBM18, P2RX5-TAX1BP3, POLD1, HPSE, EXOSC9, ZNF599, F3, PGAP3, SDK1, ZNF385D, MCM3, DHX32, MBD4, SKA1, MIR92A1, GRIN2B, B9D1, LRRC52, MIR210HG, DENND6B, GLS2, CCDC175, CES3, PRKCH, QTRT2,
NAV2, RPF2, KLC2, METTL25B, ZNF579, ASB7, ZNF559-ZNF177, EMC4, DLGAP4, DEF8, VASH2, C19orf48P, HSD11B1L, ZNF490, RSPRY1, C14orf119, RGS17, BSG, GUCY2EP, ZNF564, NBEA, STOML2, RAB24, FBXW9, SNORD18A,
HYAL3, NME7, SCAI, H2AC15, ZNF778, C1QL4
